Organism: Rattus norvegicus
Source: Gene Ontology annotations
Aspect: biological process
Evidence codes: IEA electronic annotation; IMP mutant phenotype; ISO sequence orthology

Genes annotated directly (5):
- Arl13b (ARF like GTPase 13B): involved in, IEA; ISO
- Flna (filamin A): involved in, IMP PMID:22076441
- Itgb1 (integrin subunit beta 1): acts upstream of or within, ISO
- Lef1 (lymphoid enhancer binding factor 1): acts upstream of or within, ISO
- Lrp6 (LDL receptor related protein 6): acts upstream of or within, ISO

GO term: formation of radial glial scaffolds
The formation of scaffolds from a radial glial cell. The scaffolds are used as a substrate for the radial migration of cells.
Identifier: GO:0021943
Parent terms: is a cell morphogenesis; part of hindbrain radial glia guided cell migration
